Gene list: PMC4818803-7276161.f1.xlsx-Up Regulated genes-JFK
Species: Homo sapiens
Database: Enrichr library Rummagene signatures
Study: PMC4818803
Set type: gene sets mined from supplementary tables of open-access papers
Resource: https://rummagene.com/

Labelled up (1918):
SLFN13, ZSCAN18, RPS27, EIF4EBP2, CMTR1, POU3F1, ZNF266, UTP4, MAPKAPK3, NUDT13, NMRK1, TMUB1, H3C13, ODAD3, NOL8, LBH, NOTCH2, CPLX1, PABIR1, TBC1D13, H2BC13, PYROXD1, CPNE1, EPHB1, NUP153,
DHFR2, TXN2, AP5S1, RSPH4A, CYP2U1, IFT74, WBP1L, INTS13, BAG3, ATP5PF, GLIPR1L1, TPST2, CSTPP1, ZNF562, UNC50, WARS1, GNS, CACNA2D3, CCDC171, OSGEPL1, BMS1, CGB8, QSOX2, MALSU1, STK33,
KIT, NVL, CDK20, NDRG4, ANAPC5, SRRD, ADAM19, STK24, EXOSC10, TNFSF12, AGPAT5, HOOK3, FGF5, SEC13, RASL10A, GBP1, NPHP3, NAP1L4, CASTOR2, EID1, STAU2, HRAS, USP54, EIF4G3, KDM4D,
CIZ1, UBB, APOOL, COMMD9, GNAI3, NCALD, DHX16, COL5A2, PHKA2, SCAF4, DDX46, DFFA, CTU2, TAMM41, RALGAPB, USB1, PYGL, TIMM23, MED11, MAP2K4, HP1BP3, ANKRD34A, HDHD2, HIF1A, TICRR,
GPX8, EMC3, PAPPA, RAB11FIP4, RITA1, LONP1, RPP14, USP4, PELI2, RPUSD4, SPTLC2, SP3, ATF6, UBR2, WASF1, UXT, ERRFI1, LYPLA1, CAPNS1, MLKL, SLC35F2, CFAP95, FN1, NCK2, BSG,
PNPT1, NEU1, COX16, NDUFS2, NFYB, SFRP5, FRMD6, WDR44, LPAR1, CYFIP2, ZNF880, ATG5, USP49, CIT, PIK3R4, SUPT6H, PACSIN2, BEAN1, WDR33, PRODH, KBTBD2, BFSP1, TMEM14C, ZNG1A, FAM193B,
FMO4, SPSB4, SLC40A1, GPHRA, ETAA1, DVL2, PLS3, ASH2L, GPR37, ERI1, CLCC1, COL14A1, H3C14, NRM, RFC5, FAM32A, ZNF696, HIBADH, TGOLN2, AFMID, RPIA, BMERB1, CLIC4, TMC4, NKAP,
SND1, PNMA1, DZANK1, KLHL2, IL17RA, SPIRE1, POLRMT, CBLN2, TIMM8A, LRRC41, TAF9B, ABHD5, UACA, TBC1D14, AGFG2, TP53BP1, UQCC4, GALNT1, PTGES3L-AARSD1, BCO1, DPY19L4, ATP5MC2, DDIT4L, FZD3, RBM26,
MECR, NDUFAF4, CYB5R1, BEND3, SOX14, DNAJC16, SMYD3, CTTNBP2NL, PSPC1, GPR12, ANKRA2, CDIP1, GNL2, WDR54, MTF2, UTRN, BMPR1B, RSRC2, MANEA, PRRC2A, CGB3, RPL22L1, MBTPS2, CPSF4, CBL,
AGBL3, RDX, TNFRSF10B, TMSB4X, RNF217, RNASEK, BRPF1, PXN, CLK1, PDS5A, GCSH, MIX23, APOC1, TP53, GDE1, MTMR6, UCHL3, SECTM1, CLCN5, TPMT, RBMS3, ZDHHC16, KCNQ4, AMFR, BRCA1,
FARS2, SURF6, NBR1, CNOT6L, PLAC8, NDUFS3, POLR1H, NRF1, CHCHD2, SHC3, PCNX4, COQ7, SNRPC, GADL1, CCNJL, SHC4, PAWR, ATP1B3, NKX6-1, IER5, BLOC1S2, CALD1, HLTF, UBXN2B, HIVEP2,
KRR1, MBOAT2, HNRNPH2, CD83, PPIP5K2, FOXP1, LMTK2, EIF2S3, C2CD5, DLST, GLRA3, CDKN2D, MLLT1, RAPH1, NAPA, DXO, PDCD4, WDR7, MCTP1, LACTB2, NOL10, ABT1, RRM2, MED24, EFNA2,
SERPINB6, ABI3BP, WDCP, PBX3, AJM1, INTS12, CWC25, H1-10, ADHFE1, DCAF4L1, ATP6V0A1, CLDN16, YTHDC1, SS18L2, NELFB, DMRTA1, UFC1, TPK1, CRLF3, LRIG2, ERLN, NRXN1, WDR75, LSS, TM4SF1,
PSAP, CLMP, CTSV, DUSP4, VPS13B, TRIM24, DDA1, LZIC, IFIT1B, USF3, GCLC, DNAJC8, CISD3, ONECUT2, ZC3H11A, LRRC27, RNF20, VTI1A, MORC3, TMEM201, NFKBIZ, GOLM2, MTPAP, DPM3, MBD4,
COBL, DNAJB13, FAM156B, FXYD6P3, AHCYL1, IDE, VASH2, FSTL1, IQGAP2, OXR1, LRPPRC, EEF1G, APPL2, SDAD1, DCK, H4C4, ZC3HC1, FOXRED2, IDH3B, NDUFAF6, MRPS18B, LARP6, FLRT2, CKAP5, FTO,
NLGN4Y, TBL3, SRGN, RIPPLY2, BTBD2, MDM2, MED21, NBEA, HSD17B6, ATG4B, TMEM158, SPOUT1, PRDX3, RBPMS2, SCD, ATF7, MASTL, MEX3A, STEAP1, PTPRB, HACD2, HFE, PCDHA2, PHF13, TMEM11,
RPRD1B, ABITRAM, ZDHHC5, TROAP, RNASEH2C, CENPB, ATP6V1D, ARIH1, CHRNA5, ZNF569, KLHL24, KYNU, MDN1, GLIS3, NEDD9, THSD7B, ZC3H13, ST3GAL3, NDST1, PNN, CCZ1B, TMEM245, DENND5B, TDRD5, ZNHIT6,
HES1, KIF2C, TP63, H2AZ1, SLC26A6, PSMC1, SLC35E2B, RAB8A, NT5C2, H4C14, BBIP1, FCSK, KDM6B, CLGN, RPS6, ARHGAP6, EMC4, BIRC8, EVC2, ADGRL3, ALDOA, VPS37B, CBX5, ELK4, PLK1,
CCZ1, GUCY1A1, RUMY4, RBM18, LRFN3, KLF9, RIN1, TERT, TSLIG1, ZNG1B, HMGB3, KRCC1, C1QBP, CASD1, EXO5, WNT11, FGF8, ZRANB2, VPS36, RANBP9, AGGF1, MYSM1, TSEN2, TC2N, TMEM117,
NCKAP1, PNPLA8, ADPRM, ZNF583, FHIP2A, SYT14, FHL2, FBXL5, KCNA2, XRCC2, DCAF4L2, LSM5, RNF146, IL6ST, CCL2, NRG4, MAP7D1, METTL2B, SETD1B, GAREM1, SF3B4, RGL2, AGO1, CCDC32, SFMBT1,
TARS3, GNA11, GOPC, NDUFB8, KLHL28, ZBBX, RAB2B, ZFP64, RPL23, CXCR4, SMARCA2, CAAP1, LARS2, METAP2, WEE1, MGAT5B, YLPM1, DTWD1, RUMY3, TMEM184C, SDHB, DNAJC10, METTL2A, CHMP5, FUBP1,
EXOC5, FILIP1L, GPN1, FMNL2, LSM2, FIZ1, ALDH2, ADCY4, TMCO1, FKBP7, TMEM14A, RAB18, KRABD3, RPN2, JUNB, MAGOHB, SMS, LHB, H3C15, KLHDC1, NME2, TMCC1, TNFSF12-TNFSF13, CDK9, CFAP20,
DAG1, PCK2, KLHL20, ABCB10, CGB2, TGIF1, ATP2B4, CCDC198, GPX4, ARFGEF1, ZNF408, HIVEP3, DYNLT2, DYNC2I2, BCAS3, DAZAP1, SH3BP4, SCP2, MCM7, ACKR3, ZNF385B, PIGN, NOL7, SNRPD1, GPRC5A,
R3HDM1, TMEM254, WWP2, CFLAR, PSMG4, SPECC1L, ANG, MYG1, POC1B, TUT4, RBM25, CRKL, TEDC2, WDR3, METTL25, MSH3, EIF3E, DTWD2, DUSP19, SYNDIG1, ANXA2R, ZCCHC7, PLEKHH2, CTBP1, WNT7A,
THOC7, PATZ1, FRRS1, ZNF354A, DDX11L8, POGLUT3, MYCBP2, TET2, SHISA2, IMPA1, PON3, GNG4, AVPR1B, RABGGTB, NPAT, SWI5, COMMD3-BMI1, MBD5, AIFM2, CPSF2, DESI1, HARS2, SNX8, EPB41L2, TAF7,
CENPH, IQGAP1, RARB, GYS1, BLVRA, PCED1B, FAM204A, TMEM39A, MBIP, CUEDC2, TCF19, CEP85, USP2, ERLEC1, CASP5, PIK3CA, H4C2, DDX5, SH3BGRL, CEP97, COL8A1, METTL14, COLEC12, ISY1, GALT,
PADI2, RBM34, PPP4R2, BICC1, SLC5A6, DHX32, GPATCH11, ACADM, RERE, RIC8B, RASEF, MTA3, TMEM8B, H4C6, KIRREL1, ARID4B, DHFR, HAUS1, BUB1, OLA1, H4C11, ZNF511, ETHE1, MRPL51, SC5D,
NEMP1, STEAP1B, CAV2, RHOJ, HDAC8, RXRB, SKA1, NOP2, AMACR, TFIP11, TXLNG, RMI2, DNAAF2, BMI1, RERG, PDE7B, YOD1, RNF141, INTS6L, CASP4, ZCCHC14, MBTPS1, LTBP4, TRNAU1AP, ADAMTS12,
TOMM40, STAT1, ERCC6L, DBNDD2, TOMT, PALM2AKAP2, HMGB1, PRKCH, SLC41A2, CWC22, TEF, ZKSCAN7, ZSCAN12, MCCC2, CBR3, CIDEB, APIP, UGCG, CHTF18, DYNC2H1, FANCB, SLC25A46, TIAM1, ACSL1, LUZP1,
CENPF, MFN1, ZBTB18, TPX2, ALKBH8, PHKA1, RPS3, INTS10, DR1, SPC24, MRPL42, GABRE, RNASEH2A, RGS20, ADARB1, RSL24D1, FA2H, IFIH1, MRPL54, COQ4, ALX1, SLC35D2, ARFRP1, MED29, COL13A1,
GAL3ST1, MRM3, MEGF9, GATC, TARBP1, TFPI, DDI2, CCDC28B, ACTN1, MED17, CHCHD10, CABLES2, GINS2, ARNT, EIF3L, PPM1M, CIAO2A, CHCHD2P9, SLU7, RND1, BTBD6, RANGAP1, RIOK3, ATOH7, SCARF1,
BAMBI, FLRT3, PROSER1, WDR74, TMEM183BP, GNL3, G3BP2, ATF4, BCL10, TICAM1, FXR1, UBAC1, POLR3A, PCDHA3, ISY1-RAB43, DYNC2I1, PHACTR2, TMEM14EP, RIN2, TRAPPC4, HEATR3, EIF3F, UTP20, CABCOCO1, RNF181,
CDC6, SLX9, VMA21, MRPL52, SIRAL2, DCAF4, MINDY3, MMGT1, SLC7A6, MSTO1, UBL7, CTNNA1, INPP5J, PDCD11, SEC24A, ABCA3, ELL, STT3B, EID2B, PIGH, SNAPC4, ARL6IP5, H2AC18, A1CF, CNNM2,
PAIP2B, SLC22A17, MRPL50, MMAA, SOX4, POLE2, ISG15, ZNF143, SVIP, ATP5F1B, SNF8, WDR76, H4C8, RAPGEF1, EGLN3, SLC7A11, DDX12P, DCUN1D3, UTS2B, RPL10A, EZH2, H4C16, CDCA8, CCNY, CEP83,
RPLP0P6, H4C15, HAPLN3, CMTM8, MXD4, ZBTB43, HNRNPA1L3, VKORC1L1, RARG, PDE3A, PKD1, RIOK2, GUF1, ABHD14A, TMEM132E, PLA2G4B, TPT1P8, THOC5, ZKSCAN5, KANSL3, LRRIQ1, MCM5, LRTOMT, STIP1, NIP7,
EEF1E1, RTF2, ALDH1B1, EPS8, VASP, APPL1, AHCY, CZIB, WDR73, STRIP1, TMLHE, AP2A2, SNRNP27, TM4SF20, SPA17, PCDHA11, SEL1L, LAS1L, WDR43, RABL2B, KIRREL3, SHC1, MAP3K7, LPP, PDXK,
ORC5, HIPK1, BEST3, TNFSF15, JMJD7-PLA2G4B, PNISR, PHLPP2, COX7B, H1-4, B3GLCT, BCL2L12, ABCC3, LAGE3, THOP1, RNF123, HSP90AA4P, TRIM34, EIF2B3, MBNL2, NAMPT, STAU1, MACF1, IPO8, TOP3B, IL18,
RIBC2, SLFN11, TTC23L, PSKH1, BRWD3, PDE10A, CREM, DDX11, MELK, POU4F1, BLMH, B3GNT4, CHL1, TRAM1, QSOX1, PCM1, PPP1R8, RYK, ZNF585B, KIF18B, LYRM7, RAD18, DTYMK, TSR2, SMC1A,
UBE2V2, GRIN3A, C1D, ATG14, UTP3, RBM17, NUDC, OPRD1, DTNB, STX12, FIP1L1, GNAQ, FAM185A, CASTOR3P, NOTUM, SECISBP2L, RPLP0, LARP7, COTL1, ZNFX1, BICD2, AUNIP, KCTD1, TMEM130, MMP9,
CALCR, RSPH9, DERL2, CD8A, NDUFAF3, INIP, ATF5, VEGFC, RNF44, TM2D1, DHX34, ABCC2, LIMK1, TMEM14DP, ACTR6, TMEM156, CGB1, TIPARP, STK32B, RGS2, N4BP1, CLDN1, SP100, TTC3, NDC80,
BSDC1, MAGOH, HNRNPA1, NUSAP1, RSBN1, SLC25A30, ANKRD10, TBC1D2, ZNF664, PRELID3B, KCNJ5, LY75, LY75-CD302, SMAD1, COL7A1, HMX1, CORIN, EFCAB11, CXCL2, PILRB, OGFRL1, CEP290, MTHFD1L, EIF3H, RPL35A,
COX20, RPRD1A, SRSF3, CCNB1, SLC10A4, VANGL1, HFM1, POLM, TINF2, EPS15, POLR3H, TAF12, MCCC1, KCNA3, MRPS21, PAFAH1B2, DTL, ATP5MC1, DACT2, TMEM214, SPATA4, PRSS23, HOXB2, TMEM53, YWHAB,
GATAD2A, IVNS1ABP, GART, CTNNBIP1, FAR1, RECQL, OCIAD1, NOX4, GPR83, TRIM32, ACP2, ZNF326, RNF19B, ASXL1, PPM1A, TUBGCP5, SLC37A3, RBMS1, NEK3, HGD, HACD3, COX7C, SLC25A28, TMEM14B, GRIPAP1,
NAA35, APOL2, INPP5B, KIAA0586, LRP6, PLAGL1, MICOS13, TMEM150C, NUBP2, PCDHGB1, TTC28, RNF11, LRRC8D, FBLIM1, MMP24, ZNF420, INSIG1, ANKRD13A, TOMM7, LAMTOR2, GNAL, POLR2K, MSANTD2, DNAH11, PPCDC,
ERICH6, RWDD2B, RABL2A, DLX3, ASB5, NFYC, OGFOD1, RWDD2A, COPS4, PUM1, DBT, NKRF, FAM216A, FBXO45, LRRC40, SENP1, SIRT4, CHST11, ALKBH5, PRAF2, YTHDF2, ZNF791, PTH1R, DOK6, H2AC7,
NADSYN1, DRD2, HYPK, C2CD4B, ASIC2, AMMECR1, MPLKIP, RPS29, PPIL3, AR, PRR5, ALG9, ALDH7A1, PSMB4, ST6GALNAC2, MIS18A, PSMA7, TOR1AIP2, RUMY2, ACOT12, GSC2, CRBN, HSCB, GPANK1, PABIR3,
TTC23, CCT6A, PIK3R1, CARD6, CCNB2, NGRN, WSB2, EMP3, CRHR2, GRK5, HAGH, SYTL2, YWHAG, SETD3, MVK, TLR5, FBXO30, HAS2, GBP2, MED6, RYR2, MOB3C, UBR1, BCKDHB, RAB10,
FAM47E, MAEA, NETO1, ERC2, GCA, ZNF561, EMP1, ABHD16A, LSM10, RPL11, TRMO, ZMAT3, CDH24, MRPL22, PER1, TOMM40L, TIMM23B, PPA2, PBK, TNPO2, ANXA6, MCC, RREB1, PUS7L, BNIP3L,
GJA1, PPP4C, QDPR, MTHFS, STRIP2, RXYLT1, SLC35E2A, RTN2, GCNT2, PIP4P2, FBXO16, RPL7A, GABPB1, CIB2, SLC6A6, MAPRE2, PCBP3, INPP5F, PSEN1, TTC1, DRG2, ACAP2, UBE2QL1, AGTRAP, NKX6-2,
SLC25A24, UBXN6, NFKB1, IQUB, UBE2T, CASP3, KANK1, LAMTOR5, SH2B1, NFATC2IP, H4C12, DYNLL2, CYP20A1, HDAC1, CHAMP1, IQSEC1, BACH2, IWS1, IFNGR1, TCIM, PAK1IP1, DMAC1, TMTC2, SMTNL2, SLC25A16,
TCEAL3, NHSL2, SGSH, SYCP2L, SH3KBP1, STYK1, USP32, YPEL1, MPG, MRE11, METTL3, PDK1, ITPRIP, RET, BSPRY, ZBTB1, FMO5, TADA1, MFAP3, DPP4, FBXW2, H2AC25, H4C3, NDFIP2, SLC49A3,
POT1, DNTTIP2, CDAN1, KNL1, OLFML2B, HNRNPA1L2, LANCL1, ZNF740, COX8A, DMAC2, USP6, CXCL3, EIF2S3B, PCCA, PCDHB5, SNRPG, PSTK, MRTFA, APEH, VKORC1, MGA, NIPAL3, ACSM3, TCF3, SEH1L,
SMU1, FAABTP, ICMT, SMAD4, ODF2, DHX35, CCN5, FAM156A, MAP3K2, CDKN3, GON7, PTCD3, GADD45A, CETN3, RNF14, LSM4, PPIE, GEMIN5, ALKBH2, NUDT15, ZRANB3, CDV3, UBE3B, TCAF1, HOXD12,
CSTF1, RBMX, GPHRB, ELF1, NOD1, EFEMP2, CDNF, SLC31A1, CPEB2, SH3GLB2, NUP205, MCM10, PLXNB2, EIF1B, RFT1, SNRPD3, DIXDC1, MMUT, IGFBP7, H4C13, KDM2A, ZNG1F, POLR2F, SYBU, GPR176,
LIX1L, AGPS, ATP13A2, SCUBE1, ZNF281, ADGRA1, TTPAL, VPS26B, RNF2, ZFYVE9, UCHL5, ARHGAP5, PBLD, TCEAL5, RAB20, SLC1A4, PIGK, ZBTB5, SF3B5, NSFL1C, CCNT2, MRFAP1L1, C2CD2, AHCYL2, MAK16,
NPC2, CLASP1, EXOSC2, TST, IFT46, AARSD1, SUPT5H, CIAO1, AGO3, GPR63, CENPI, THRAP3, POLR2D, RCAN2, ADSL, TMEM230, TIMM44, R3HDM4, SNRPGP15, FGD1, SORCS3, APBB2, GCHFR, APEX1, RDM1,
SRP14, TMEM87A, D2HGDH, UBA52, CSRNP1, AIF1L, EFCAB3, LYST, KCTD19, ERLIN2, RABIF, USP8, BDH1, DSCAM, TXNL4B, EHBP1, RAP1GDS1, SNX30, LCMT2, SMAP1, OASL, KRT19, ZNF585A, HBS1L, SLC16A10,
GPN2, PITRM1, LRCH3, MSRA, PHACTR3, PCIF1, USP10, SLCO2B1, TMEFF2, KMO, TNFRSF10A, SMIM7, GLB1L3, TMEM234, PRP4K, SLC61A1, BEND5, RUMY1, NAT2, CYC1, ENPP5, VTI1B, TNFRSF10D, ATP10D, ZBTB24,
DUT, KIAA2013, ZNG1E, HSD17B7, CBFB, ARL14EP, GLDN, MTO1, CCDC15, EGLN1, PRICKLE2, CDKAL1, CITED1, DENND4B, ZNF410, NIPSNAP2, HAT1, DHX8, ATF7IP, P2RY6, ZNF852, COX7A2P2, VPS18, HIRIP3, DNM1L,
NAT1, HOXD1, TFB1M, CXCL1, SUV39H2, EIPR1, CPAP, TIGD4, TMEM70, TUBGCP3, PTHLH, CPSF7, POLB, BCAR3, ATP5ME, SYT12, PPRC1, GADD45GIP1, WNT4, TGDS, CDKL5, ABL2, NT5C3A, ABCC9, RIC3,
CSGALNACT1, NEK2, RPTOR, ADGRF4, TNFRSF10C, CHAF1B, TMEM183A, SSU72, HOMER3, NAA25, KBTBD7, CES2, ZCCHC18, NEK4, GRK1, DNAAF5, KLHL21, CENPK, KCTD8, GRHPR, TDG, DECR2, WBP11, E2F2, CCDC125,
ZBTB20, PLOD3, TTC9B, PTPRM, HOXA11, CGB7, KDR, ZWINT, JHY, TSNAX, FGD4, VAV3, NFE2L2, RBM22, ZHX3, ANAPC10, MINPP1, SDHC, CTCF, HILPDA, SOAT1, RIMBP2, FOXF1, PIBF1, BTF3L4,
CLEC11A, NUS1, PRRC2C, REEP1, ZNF346, NAA38, IFIT1, AGRN, ADRA2B, NAIF1, DAD1, TEAD1, CALM2, COPG2, CTSL, SKA2, KCTD17, KCTD5, GRIK4, PIF1, GFM1, TMEM222, PXK, NAXD, SPARC,
PJA2, RFC1, MICAL3, MEGF6, C8orf44-SGK3, ARHGAP11A, PI4K2A, TUBG1, TTC4, CAST, PTX3, DEUP1, NHS, TMED10, IKZF1, ZBTB38, PGM5, ZZEF1, ANXA5, IKBKE, CLIP1, PLPP4, SLC5A3, RIMS2, SFXN1,
ERBB2, NDUFB2, PEX12, P4HA3, ALKBH7, PARS2, TUBGCP4, ZNF174, KCNH2, ARL2BP, PLSCR4, CABYR, VPS4A, BNIP2, DCBLD1, G6PD, COASY, AP1B1, HEXIM1, SAP18, NEIL3, BORCS8, AXDND1, ARID3B, ANKDD1A,
ATAD2, NLGN4X, HDAC3, NFKB2, GSKIP, KBTBD11, PTMS, ADAT2, MAD1L1, NOP9, FUNDC1, COQ2, MRNIP, PDE7A, COPZ1, TFPT, HNRNPA0, IGF2BP2, SPATA13, NCAPH2, MRPS24, EXOC4, HAUS2, POLR2B, DDAH1,
COX7A2, DMAC2L, SGK3, CCDC117, ZC3H11B, CYB5B, H4C1, R3HCC1, RP2, UHRF2, LTBP3, LRRC75B, AFAP1, SLC71A2, SIRT7, TATDN3, KCNJ10, RASL10B, EPB41L1, AKAP8L, GNPNAT1, PDCD5, UBE2M, SLC25A4, DLGAP5,
PPIA, KYAT3, UBE4A, CDC45, UNC5C, PAPLN, SPATA2L, RRP15, DGKG, PPID, ZXDB, CAND1, NFE2L3, SLC17A5, F3, BCL2A1, INSR, PRRG4, RUSF1, NAGA, NET1, SACM1L, CGB5, ATF1, HTR6,
ABHD2, LRRC3, FRG1, EID2, PCMT1, ZNF25, TMEM106C, MUL1, CCDC107, NAA16, ZXDA, FLCN, H4C5, VAMP8, DTNBP1, TDP1, CMBL, GBP3, JAKMIP1, KDM4F, MIS12, TMEM69, PEX7, MPZL3, FRK,
ARIH2, DCLK1, MAST2, ATP7B, MYL6B, NME2P1, SLC36A4, CFAP70, CCDC7, PLOD1, NUDT12, RNF139, XPC, NME1-NME2, AHSA1, KIF24, ORC3, H4C9, PPP1CA, DHX33, ZNF688, PLEKHM2, ANKRD39, EDN1, EXOC1,
PSMD4, ELL3, SLC25A42, ACVR1C, MRFAP1, TIMM21, TMEM185A, EDIL3, ATRX, THAP12, TRAPPC6B, UBN1, CYSTM1, IRAK2, SNRPE, FXYD6, EHMT1, ZNG1C, HK1, GNB1, TUBB6, PELI3, GRPEL2, STX17, INPP4B,
LYSMD1, STAT3, SCYL3, ATP7A, IGSF9B, IL31RA, ERG, USP44, FAM47E-STBD1, SRGAP3, RPL19, ALG2, USP38, GSTO1, ERMAP, FEM1A, SDF2L1, MTCP1, RICTOR, SNRNP25, SLC35D4, STIL, XIAP, PFKL, GM2A,
MTHFD2L, EMD, TMEM92, HDAC4, MBD2, IRF2BP2, GON4L, CKAP2, CALR3, GMPR2, BTBD8, ZNF280B, GALNT5, UBXN1, PGLS, GSPT2, CARM1, WTIP, FOXL1, ATP6V1C1, SLC6A17, CASK, ARMC1, WRN, DUSP1,
WDR36, UPP1, WDR46, H2AC19, FFAR4, TOMM6, TRAIP, CLASP2, SLC27A2, NEK9, ZCCHC12, MLPH, EAF1, YY1AP1, KIAA1191, SUMO1, BAG5, ARMC6, PPME1, KCNQ3, ARHGAP26, DNAJB1, APOL1, KDM4E, SLC8B1,
MRPL2, TTC39C, UTP6, NEK10, TTC38, PIGX, UBE2J1, GALK2, CDK14, LARP1B, PCDHA5, GNE, RGS3, OSR2, DCLRE1C, EXOC6, MTCL1, FAM13A, LYRM2, DNAJB4, FAM163A, PRRC1, BTD, SURF2, PPT2,
HERC3, RNASE11, SPTBN1, PFDN1, TMC7, P2RX5, GATB, CHRNB2, RIMOC1, GRSF1, TFE3, SLC6A1, TOMM70, HELB, GLIPR1L2, UIMC1, TCAIM, ANKRD31, CCDC77, USP12, HSP90AA1, KIF18A, TBC1D19, SGO1, NIPSNAP1,
SARNP, BEND7, TOP2A, ATF3, DDX41, KLHL8, MTERF1, ATG9A, RPF1, FAM114A1, TPT1, TBXAS1, CSPP1, RASGRF1, CDC42BPA, UQCC6, MRPS33, POLG
